# sterol homeostasis (GO:0055092)

Organism: Drosophila melanogaster
Source: FlyEnrichr library GO Biological Process GeneRIF Predicted zscore
Set type: genes predicted for the term from their co-expression with genes already linked to it

Genes (36):
AlaRS Apc babo cnk Cyfip Dark Dcr-1 disp Exo84 Ge-1 Graf Hem hep Kdm2 Khc kuz l(2)gd1 mei-41 mop Pak3 pds5 pes Pi3K92E Rme-8 rod
Sara SCAR Sec6 sktl SMC1 Sos spg Sym Vps16A Wdr24 wge
